Organism: Mus musculus
Source: Enrichr library MGI Mammalian Phenotype Level 4 2024
Set type: genes associated with a phenotype
Resource: http://www.informatics.jax.org/

Genes (17):
Cd7, Ruvbl2, Dusp5, Klf13, Tbata, E2f1, Pag1, Stk4, Gnai2, Cdk6, Coro1a, Tnfrsf8, Gadd45a, Nfkbia, Zeb1, Bax, Cdkn1b

Gene list: Increased Thymocyte Number MP:0000714
